Organism: Mus musculus
Source: miEAA, GO Annotations indirect mature

microRNAs (12):
mmu-miR-3089-5p, mmu-miR-363-5p, mmu-miR-1195, mmu-miR-181a-5p, mmu-miR-665-3p, mmu-miR-1199-5p, mmu-let-7b-5p, mmu-miR-139-5p, mmu-miR-876-5p, mmu-miR-3082-5p, mmu-miR-324-3p, mmu-miR-5135

microRNA set: mRNA editing complex (GO:0045293)
